Organism: Homo sapiens
Source: Enrichr library TargetScan microRNA 2017
Set type: predicted targets of a microRNA
Resource: http://www.targetscan.org/

Genes (262):
GABRA4, RAB22A, LGALS8, SLC7A3, ARMCX1, CDKN2AIP, SAP30L, CPNE5, CEP112, EP400, C3orf70, MSTN, RPL39L, CSGALNACT2, NHLRC2, SLFN11, ALDH1L2, IGF2, DUSP3, SSX3, HDAC4, HOMER1, MGAT4A, ACVR1B, MKLN1,
NEK11, NFASC, SRRT, OSMR, PCDHGA11, SIRAL2, SASH3, PTPN18, TRAK2, LIPG, CLIP1, TAF5L, POU2F1, NRARP, ANKRD13C, ZNF664, NAB1, USP40, TBC1D2B, DFFB, PPP1R2, TTYH3, DOCK4, PRKCA, BNIP3L,
HERPUD1, ANKRD45, KBTBD8, OXTR, UFC1, ZNF81, VENTX, PRR20E, TSPAN3, STK17B, ARHGEF9, CCNG1, TENT2, PLP2, AKAP19, TRPC4AP, PRR20A, EVI5, TRMT9B, NAAA, SPATA6, PRKAA2, KAT6B, BTAF1, ATG2B,
FBXO36, GUCY1A1, DNM1L, UNC13C, VPS53, FUS, PELI2, SMAD2, EPHA3, SORT1, CTNS, ZNF318, FAM199X, IRS2, GIMAP2, C2orf69, RASSF2, SLC26A7, PSMC1, CBLN4, SV2B, PLXNB2, AGA, ZNF219, PAK5,
MCTS1, NDST3, FBXL18, TYW3, PDK3, ANKH, CCND1, BCKDHB, PTGR3, BCLAF1, GLCCI1, FRZB, CRYBA1, SEMA4D, ZIC1, STAM, KANK2, CCNO, PCDH7, ANAPC2, NSUN5, SLC30A7, TNRC6B, SFTPA1, PROM1,
STAC, MATN2, FOXL1, SCNM1, DIDO1, PEX13, GRM3, SRP9, RXRA, PCF11, DHX33, WWC2, ZNF879, GNL3L, PRR20C, THSD4, MMGT1, CXADR, ZNF367, GEN1, BCL9L, ARK2C, RPRD2, DLAT, NPAS3,
PARP16, MAP2K4, LAIR1, MAP3K13, SLC30A6, FBXO32, DTNA, AMMECR1L, KCNT2, NANOS1, RDX, KIAA1549, ELF2, DIABLO, RNF135, MUCL1, LRP6, EFNA5, TRAM2, EIF5AL1, RPL27A, CEP350, RALGAPB, ZNF829, ALDH1A3,
KIAA0513, GFPT1, SFTPA2, SRSF8, ATP10A, PRR20B, OTULINL, ABHD13, SAMD12, SPO11, LAPTM4B, NXPE3, IRS1, RNF41, SLC15A4, ITSN1, L2HGDH, NR2F2, GATAD2A, RNF182, ZRANB1, ARPP19, ANKLE2, CXCR4, RAB11FIP4,
LRCH1, TMEM40, SORBS1, SNAP91, ATOH8, OXCT1, ANP32E, UBE2O, MED29, MT1M, ZDHHC23, UBQLN2, PRR20D, HOXB5, BHLHE41, PLEKHA3, USP25, SLC35F6, INKA2, ZNF709, WARS2, PARVA, C5orf47, MCPH1, RIMBP2,
SPRY4, SRY, RPAP3, TNFRSF10B, PDCD2, SLC7A11, SDE2, PARD6B, TMEM53, FAM241A, ATP1B4, FSTL5, ORC4, ARHGAP35, ZNF493, ZNF341, ZKSCAN1, OR7D2, MBTD1, ARHGAP24, TSPAN2, KAZN, PDXDC1, DIO2, NSMF,
TRERF1, PHC3, MAP3K2, ARHGAP29, LPGAT1, CMTM4, IKZF2, IDS, RHOU, FANCA, KLHL3, EFHD2

Gene set: hsa-miR-487b
